# motor neuron atrophy

Organism: Homo sapiens
Source: Harmonizome dataset GWASdb SNP-Phenotype Associations
Set type: phenotype
Association: gene-phenotype associations by manual GWAS curation
Measurement: genetic association by data aggregation from genome-wide association and other genetic association studies

Wasting involving the motor neuron. (Human Phenotype Ontology, HP_0007373)

Genes (617):
UNC13A C9orf72 KCNG2 SUSD2 KRT18P55 PARVA APBB2 KIFAP3 MOB3B TIAM1 ST3GAL3 KIAA0040 ANKRD29 CENPV SARM1 KCNC1 KIAA0513 ARAP2 STK36 NRXN1 SUN3 LAMA3 SCN8A ARHGEF2 C7orf57
TRIM27 IFRD1 CNTNAP2 ITPR2 SELL ATXN1 FMN2 NXPH1 DAB1 IFT74 CNOT2 PTPRF KDM4A ZFP64 NRXN3 SUSD1 PHC1 SHROOM3 FAM149A CPNE4 PCSK5 SLC71A2 CNTN4 THSD7A DISC1
MORN2 SLC39A11 NT5C1A ANKS1B CSGALNACT1 SPAM1 LIPC FHDC1 OPRD1 LOC100652824 CHAMP1 IFI44L CEP44 TAFA5 CREB1 PKD1L1 DDX31 ABTB3 SLC25A26 SRGAP3 TMEM132C PCSK6 ELAVL2 CRHBP PAK4
TAFA4 GRIN2B MGLL TACC2 TLR10 PIGL CDC42BPA FARP1 ALLC GPC6 DNM1L SOX5 FAM194C LRPPRC CD1E ARSG PDE4B SLC8A2 PTPRN2 SAMD3 LOC100652894 SUGCT CDH13 MIS18A UPF2
DCHS1 TCEA1 ABAT DEPDC5 HABP2 KLHL29 CYRIA RNF14 MED17 RBFOX1 ERC1 IQGAP2 OSBP2 OPCML AGBL4 CABIN1 SH3TC2 MAN2A1 POF1B SLCO4A1 NRF1 ZBTB38 KCNQ1 NKRF SPON1
TMEM132D LOC728392 MAP3K20 GRK3 NAMPT FBXO8 ROBO3 PAX7 RBMS2 DSCAM GRIK2 TEK ZNF385B AGAP1 TLR1 ERICH5 MGAM FAM13B STX17 EXO1 MPZL1 TMEM91 GNG7 ATP2C2 SGMS1
CNTN5 HCG26 MAOB GMDS PCNX1 LTBP2 TRPM1 ZDHHC23 TRMT2B C2CD2 SUSD3 REPS2 ZNF382 IGBP1 SYTL4 RORA IL1RAPL2 RAB3C CDKAL1 CHCHD3 NLGN4X DMD RAB9A GLRA2 KLHL4
BARD1 TMTC2 FGF1 TUBB CCL25 LOC400958 ACOT9 CAPN9 NELL1 KCTD8 HS3ST4 ZNF185 VCAN IQCJ CADM2 GRIA3 NRK FER CREB5 SSTR5 CALN1 SLC35F3 FHOD3 NSMAF TNPO3
CAPN13 ATP6V0D2 ZNF839 FRMPD4 EPCIP NAALADL2 CTNND2 LOC100533997 SSBP3 ASPH SLC2A13 KALRN KLF8 TGOLN2 BEX5 PDLIM5 GLI2 PRPS2 THTPA APOO RNGTT ADARB2 NHSL1 AKAP7 LINGO2
ATXN7L1 TBL1X OR8G5 ZNF271P ZNF414 GDPD2 ALAS2 EYA1 PASD1 PLGRKT MAPK1 FGF13 ALK ACYP2 FAM13A FGF12 GNAT2 COL14A1 WDFY3 STAC PLXNA2 DIAPH2 RTN4R SNRPD3 PRKX
CCDC3 SLIT3 NKAIN2 TULP4 GLT8D2 TTC29 WWP2 MACROD2 IQGAP1 SHROOM4 AKAP12 IGSF1 LRP1B MYH11 LGSN ARHGAP8 PCDHGB4 SGPP2 PCDHGA11 ERG UNC13C TP63 LRRFIP1 CENPF JARID2
ERGIC1 ZNF423 LURAP1L GUCY2EP ROBO2 OR1E2 ANXA5 LARGE1 GLS2 EFHC2 DHRS3 TMEM200A LRIG1 IL1A KSR2 SLC9A8 ZMAT1 OGT GABRA3 ZSCAN30 NALCN INSR APP OPRM1 MAGEA11
ADAMTS14 GABBR2 BBS9 CAST SORBS2 PCDH15 FAM133A PRKN DPYD STARD8 PPP1R16B BCL6 TMPRSS13 CSMD1 KCNMA1 NALF1 CAPZA1 DPF3 PLCB1 PTCHD1-AS CACNA2D3 KLHL15 GRM7 SNTG2 GUCD1
SYTL3 LOC100128714 GXYLT2 MIR4500HG SEPTIN6 BNC2 LOC100506272 KDM5A KDM4B EVC2 TAFA1 BTBD16 RAPGEF5 CTNNA3 CACNA2D4 DTNA STAG2 ADCYAP1R1 CC2D2A HYCC1 IGFN1 SLC38A1 CXorf58 LOC100507662 SEZ6L
ABCA9 APOOL TBXT LOC285692 IL36B GRM3 GLIS3 MXRA5 NEO1 OSBPL1A TVP23C-CDRT4 NTRK3 KCNE1 RTF2 MYO1D KCNIP4 TVP23C INS-IGF2 MAP3K21 NKAP FREM3 ENDOD1 CAMK1D FRS2 CELF4
ZNF804B METTL24 C6orf58 FMN1 RBKS COQ8B PGCKA1 IPPK AWAT2 IL1RAPL1 ABCA13 CDH12 LAMP2 KCNMB1 TRIM2 IQCE SDK1 OLFM3 ADAMTS20 CLEC2A PREX1 MIDEAS CCSER1 MYO1F KL
COL7A1 PLEKHG6 PRKAG2 IRAK3 ANKS4B PTPRT ADH7 SGCZ PLA2G4E RAB40B TGIF1 SPAG16 HNF1B WWOX SEPTIN9 PARVB SH3KBP1 NEIL3 MAP3K15 CDK13 FHIT ZFPM2 ZHX2 NPLOC4 CREB3L2
PPP1R14C COBLL1 HECW1 ATP6V1E2 SNX29 PHF21A TANGO6 PPP1R12B SLC6A1 RAMP3 GAS6 COL4A6 GRIK4 AVEN GALNTL6 DCC MYO10 LOC100128554 RGS6 SYNJ2 MED16 PRKCA LINC00545 SRRM4 PRKCQ
SYNE3 MYO18B PALM2AKAP2 PXDNL RXRA ABCC4 KCNN3 TTC3 NPTXR LUZP2 UPB1 NCKAP5 MALRD1 TIPARP CD1A MTUS2 ADGRF5 INAVA ZNF652 ORC5 GRIP1 SORCS2 EDA UBR3 NAV2
SLC24A2 KIF13B MKLN1 PLA2G12B PTPRD ASIC2 GALNT17 CSRP1 AK8 BLK ARHGEF3 VSNL1 ACOXL LDLRAD4 TNMD JPH3 NUB1 COL28A1 RPS6KA6 FMR1NB LINC01121 SLC35C1 TRIM44 PALD1 LRGUK
HDAC4 CAPG CTIF SLC6A5 TNIK PIWIL4 TENM2 ADNP2 ANO1 GFRA1 VASH2 DAOA-AS1 SPATA22 KCNMB3 PBX1 COLEC12 RPL39 MDGA2 CCDC73 STAP1 CDH23 PPP2R2C DHX35 FNDC3A LOC100129636
KRT4 GRM8 ZDHHC13 ADCY2 HTR2A NAV3 PCDH19 RAPGEF4 MID1 RIMBP2 ENOSF1 SYN1 SHROOM2 COL27A1 ZBTB20 RAPGEF2 GALNT15 RNF17 DPH6 BABAM2 TMTC1 CEP104 PRLR GALNT2 ARHGEF37
TANC1 HMCN2 ADORA1 GPC4 GPR176 MRTFB FTO FNBP1 LASP1 COL4A2 COL19A1 DOCK8 CCDC162P DCUN1D2 ENTREP2 ERBB4 LOC100506023 GNA14 PRDM16 ZNF724 CIMIP2C MTHFD1L GRID2 CD99L2 MAST4
HLA-DOA CNTN6 SATL1 DTD1 SUN1 HDAC8 RPF2 OR2J3 WDFY2 ARNT2 SGSM1 UNQ6494 ATP1A4 RAP1GAP2 SPTLC3 TLE2 NEK2 TENM1 RNF126 DCLK1 NOL4L ERICH6B BANK1 RNF122 TLR8
PLEKHA7 CDH4 IQSEC2 PDZD2 SPATA16 SAMD5 FER1L6-AS1 RGS9BP NPR3 RBFOX3 PTCHD1 ATP2B3 AGBL1 PACRG ASPA PFKP PLXDC2

Link: http://jjwanglab.org/gwasdb/gwasdb2/gwasdb2/go_trait/HP:0007373
